# conversion of seryl-tRNAsec to selenocys-tRNAsec

Organism: Danio rerio
Source: Gene Ontology annotations
Aspect: biological process
Evidence codes: IEA electronic annotation; ISS sequence or structural similarity

The modification process that results in the conversion of serine, carried by a specialized tRNA(ser) (which can read a UGA anticodon), to selenocysteine.

Genes annotated directly (1):
- sepsecs (Sep (O-phosphoserine) tRNA:Sec (selenocysteine) tRNA synthase): involved in, IEA; ISS

Identifier: GO:0001717
Parent terms: is a charged-tRNA amino acid modification
